regulation of immune response (GO:0050776)
Drosophila melanogaster, FlyEnrichr library GO Biological Process GeneRIF Predicted zscore

Set type: genes predicted for the term from their co-expression with genes already linked to it

Genes (84):
Pi3K92E, AGO2, Notum, Bsg, S6k, kuz, ena, egr, trio, alpha-Spec, Pat1, HDAC4, aop, CrebB, Swip-1, robo1, Rip11, sd, InR, ush, LKRSDH, pnr, blanks, dl, Rap1,
Akt, RhoGAP18B, CG3251, Myc, CkIIbeta, Pak3, pigs, mys, Rala, Dp1, Gale, Strica, raw, babo, pes, Snoo, loco, pnt, hep, kst, Map205, cora, step, Exo84, mon2,
Cdc42, fs(1)Yb, Vang, Tis11, spz, how, Pvr, Moe, l(2)gd1, Abl, Vps13, yata, Jra, Piezo, kay, kibra, Dark, GEFmeso, Rac2, MTF-1, Prosap, puc, cher, trr, Gp93,
Myo31DF, cindr, shn, Apc, zfh1, PAPLA1, scf, Hipk, C3G
